Organism: Mus musculus
Source: Alliance of Genome Resources disease annotations
Evidence codes: IEA electronic annotation

Associated genes (1):
- Msn (moesin): implicated via orthology, IEA based on MSN (Hsa)

Disease: immunodeficiency 50
A combined immunodeficiency characterized by profound lymphopenia, hypogammaglobulinemia, poor immune response to vaccine antigens, fluctuating neutropenia and onset in early childhood of recurrent bacterial or varicella zoster virus infections that has material basis in hemizygous mutation in MSN on chromosome Xq12.
Identifier: DOID:0112001
Synonyms: CID due to moesin deficiency; combined immunodeficiency due to Moesin deficiency; IMD50; immunodeficiency 50, X-linked recessive; MSN-related combined immunodeficiency; MSN-related condition
Parent terms: is a X-linked recessive disease; is a combined immunodeficiency
